Organism: Pseudomonas aeruginosa PAO1
Source: Gene Ontology annotations
Aspect: molecular function
Evidence codes: IBA biological aspect of ancestor; IEA electronic annotation

Genes annotated directly (3):
- alkA: enables, IBA
- PA1193 (hypothetical protein): enables, IEA
- tag: enables, IEA

GO term: DNA-3-methyladenine glycosylase activity
Catalysis of the reaction: DNA containing 3-methyladenine + H2O = DNA with abasic site + 3-methyladenine. This reaction is the hydrolysis of DNA by cleavage of the N-C1' glycosidic bond between the damaged DNA 3-methyladenine and the deoxyribose sugar to remove the 3-methyladenine, leaving an abasic site.
Identifier: GO:0008725
Synonyms: DNA-3-methyladenine glycosylase I activity
Parent terms: is a DNA-3-methylbase glycosylase activity
